SAMD4B
Homo sapiens, miEAA, miRTarBase mature

microRNAs (67):
- hsa-miR-3689d
- hsa-miR-3918
- hsa-miR-6837-5p
- hsa-miR-92b-5p
- hsa-miR-6758-5p
- hsa-miR-744-5p
- hsa-miR-4492
- hsa-miR-2682-5p
- hsa-miR-6865-5p
- hsa-miR-1255b-5p
- hsa-miR-92a-2-5p
- hsa-miR-1827
- hsa-miR-6894-5p
- hsa-miR-4306
- hsa-miR-93-5p
- hsa-miR-6856-5p
- hsa-miR-30d-5p
- hsa-miR-4692
- hsa-miR-6857-5p
- hsa-miR-4450
- hsa-miR-4644
- hsa-miR-6815-5p
- hsa-miR-185-5p
- hsa-miR-4428
- hsa-miR-4430
- hsa-miR-6799-5p
- hsa-miR-34b-5p
- hsa-miR-651-3p
- hsa-let-7a-5p
- hsa-miR-6893-5p
- hsa-miR-4700-5p
- hsa-miR-3125
- hsa-miR-6851-5p
- hsa-miR-4514
- hsa-miR-3652
- hsa-miR-1255a
- hsa-miR-3916
- hsa-miR-3135b
- hsa-miR-4533
- hsa-miR-1252-5p
- hsa-miR-449c-5p
- hsa-miR-7854-3p
- hsa-miR-3928-3p
- hsa-miR-4506
- hsa-miR-93-3p
- hsa-miR-320a-3p
- hsa-miR-5187-5p
- hsa-miR-765
- hsa-miR-6859-5p
- hsa-miR-940
- hsa-miR-491-5p
- hsa-miR-622
- hsa-miR-766-5p
- hsa-miR-4446-3p
- hsa-miR-4498
- hsa-miR-6808-5p
- hsa-miR-4476
- hsa-miR-7154-3p
- hsa-miR-6895-5p
- hsa-miR-6876-5p
- hsa-miR-762
- hsa-miR-4726-5p
- hsa-miR-5001-5p
- hsa-miR-3649
- hsa-miR-4685-5p
- hsa-miR-3915
- hsa-miR-4640-5p
